hypomyelinating leukodystrophy 25
Mus musculus, Alliance of Genome Resources disease annotations

A hypomyelinating leukodystrophy characterized by horizontal nystagmus, hypotonia, and global developmental delay apparent soon after birth or in infancy. that has material basis in heterozygous mutation in the TMEM163 gene on chromosome 2q21.

Identifier: DOID:0070401
Synonyms: HLD25
Parent terms: is a autosomal dominant disease; is a hypomyelinating leukodystrophy
Evidence codes: IEA electronic annotation

Associated genes (1):
- Tmem163 (transmembrane protein 163): implicated via orthology, IEA based on TMEM163 (Hsa)
